GO0017085 response to insecticide
Homo sapiens, miEAA, miRWalk GO mature

microRNAs (20):
hsa-miR-1-3p, hsa-miR-124-3p, hsa-miR-1301-3p, hsa-miR-132-3p, hsa-miR-15b-5p, hsa-miR-16-5p, hsa-miR-222-3p, hsa-miR-25-3p, hsa-miR-30a-5p, hsa-miR-30c-5p, hsa-miR-30d-5p, hsa-miR-34a-5p, hsa-miR-361-5p, hsa-miR-375-3p, hsa-miR-455-3p, hsa-miR-7-5p, hsa-miR-9-5p, hsa-miR-92a-3p, hsa-miR-937-3p, hsa-miR-98-5p
